# Cadherin signaling pathway

Organism: Mus musculus
Source: PANTHER Pathway, Enrichment Map gene sets
Note: members projected from human orthologs

Genes (132):
Acta1, Acta2, Actb, Actbl2, Actc1, Actg1, Actr2, Cdh1, Cdh10, Cdh11, Cdh12, Cdh13, Cdh15, Cdh16, Cdh17, Cdh19, Cdh2, Cdh20, Cdh22, Cdh23, Cdh24, Cdh3, Cdh4, Cdh5, Cdh6,
Cdh7, Cdh8, Cdh9, Cdhr1, Cdhr2, Celsr1, Celsr2, Celsr3, Ctnnb1, Ctnnd1, Ctnnd2, Dchs1, Fat1, Fat2, Fat3, Fer, Fstl1, Fzd1, Fzd10, Fzd2, Fzd3, Fzd4, Fzd5, Fzd6, Fzd7,
Fzd8, Fzd9, Lef1, Pcdh1, Pcdh10, Pcdh11x, Pcdh12, Pcdh15, Pcdh18, Pcdh19, Pcdh20, Pcdh7, Pcdh8, Pcdh9, Pcdha1, Pcdha10, Pcdha11, Pcdha12, Pcdha2, Pcdha3, Pcdha4, Pcdha5, Pcdha6, Pcdha7, Pcdha8,
Pcdha9, Pcdhac1, Pcdhac2, Pcdhb1, Pcdhb10, Pcdhb13, Pcdhb15, Pcdhb16, Pcdhb17, Pcdhb18, Pcdhb19, Pcdhb2, Pcdhb20, Pcdhb21, Pcdhb22, Pcdhb3, Pcdhb5, Pcdhga1, Pcdhga10, Pcdhga11, Pcdhga12, Pcdhga2, Pcdhga3, Pcdhga5, Pcdhga6,
Pcdhga7, Pcdhga8, Pcdhgb1, Pcdhgb2, Pcdhgb4, Pcdhgb6, Pcdhgb7, Pcdhgc3, Pcdhgc4, Pcdhgc5, Ptpn1, Tcf7l1, Tcf7l2, Wnt1, Wnt10a, Wnt10b, Wnt11, Wnt16, Wnt2, Wnt2b, Wnt3, Wnt3a, Wnt4, Wnt5a, Wnt5b,
Wnt6, Wnt7a, Wnt7b, Wnt8a, Wnt8b, Wnt9a, Wnt9b

Identifier: P00012
